TG(22:1(13Z)/22:4(7Z,10Z,13Z,16Z)/22:2(13Z,16Z))
Homo sapiens, Harmonizome dataset HMDB Metabolites of Enzymes

Link: http://www.hmdb.ca/metabolites/HMDB51772
Set type: metabolite
Association: protein-metabolite associations by manual literature curation
Measurement: association by literature curation

Genes (34):
CPT1B, MTTP, DGAT1, LIPA, SLC27A1, LIPF, LPL, DGAT2, CES1, APOA1, PNLIPRP1, CD36, PNPLA3, APOA4, APOC3, PNLIPRP2, APOB, PNLIP, CPT2, CPT1A, MGLL, MOGAT3, CEL, APOE, LIPC,
PNPLA4, MOGAT1, MOGAT2, CETP, LIPG, LIPE, PLB1, P4HB, APOA5
